# ZNF444 (zinc finger protein 444)

Organism: Homo sapiens
Source: ChEA3 tissue library, skin
Content: genes co-expressed with the factor in samples of this tissue

Co-expressed genes (300):
SCAMP4, FAAP20, SPNS1, MIER2, DMWD, EPN1, NCKAP5L, GRAMD1A, P3H4, TBC1D17, PAK4, MED25, CTB-50L17.10, MGRN1, GATD1, LRFN3, INTS11, PIDD1, DOT1L, LZTS2, TBC1D10B, SLC39A3, NELFA, DPH1, SH2B1,
RAB11B, SPHK2, LRWD1, MPST, SOX12, MAP1S, MAP3K12, BICRA, MCRIP2, NAA60, RTL8C, QPCTL, MCOLN1, CIAO3, ZNF707, MBD3, FKRP, POMT2, CDK10, MTG2, ASPSCR1, PRR5, SLC12A9, HM13, ST3GAL2,
NUMBL, CACTIN, ORAI2, DAGLB, G6PC3, SIX5, RHBDD3, ZFTRAF1, TPGS1, PLEKHG2, MAP3K10, RANBP3, DPF1, MED16, SYMPK, PLEKHJ1, CLPP, ENTREP3, NME4, PIGQ, ZDHHC8, CERCAM, DDX51, CROCCP2, MAPK3,
CLN3, NLGN2, MBOAT7, TMEM120B, AMPD2, FAM234A, LIMS2, APBA3, MRPL4, OBSL1, UBALD1, ZNF579, C21orf58, FBXL12, PTOV1, BRF1, PTDSS2, PUS1, DMPK, ABCC10, P3H1, POLR2E, ANKS3, ARL2, MED22,
SH3GL1, ZNF865, LIMK1, CSNK1D, RBPMS, PPP2R3B, GGA1, BAX, TMEM175, ZNF358, TCF7L1, MAPK12, SORBS3, DLG4, AKT1S1, PPP2R1A, RASL10B, OPA3, C19orf47, CARHSP1, SPEG, WDR90, GGT7, STX4, ASB6,
ATP13A1, NR2F6, BRI3, CYTH2, BCAR1, PCGF2, TAF6, PRAF2, TCEA2, SIRT6, CUEDC1, WASH2P, TONSL, HDAC7, WDR62, PLXNA3, NCDN, CCDC57, SLC27A1, SPINDOC, PEX16, TGFB1I1, RABAC1, SIPA1, PIP5KL1,
MAP2K7, CCDC85B, PIN1, TSC2, VWCE, BTBD2, TCF25, SV2A, MVB12A, PIP5K1C, P3H3, POLL, GPR137, PDLIM7, CAPN10, TRIR, PRELID3A, PRR12, RTN2, CCDC106, CRTC1, GPSM1, ABCB9, TRAPPC5, SAMD4B,
RHBDF1, TRIM46, RBM42, MAGED4B, TRIM11, PGLS, B3GAT3, GNPTG, CDK11A, SIN3B, BCL7B, EGLN2, ZYX, KDM4B, NPRL3, MAP2K2, TMEM184B, CPT1C, STX1B, PPP4C, DDA1, FASTK, NCLN, CCDC124, MNT,
PALM, TMEM44, ZNF837, SGSH, RFNG, TMUB2, MCRIP1, PPP5C, RIPOR1, PTMS, ALKBH6, ARFGAP1, GPAA1, FLOT1, MSH5, SUPT5H, PLIN3, TRMT2A, IRF2BP1, FAM3A, STOML1, FBXL8, SLC39A13, TMEM105, POFUT2,
PCED1A, RAB13, GPN2, SURF6, OGFOD3, STRN4, AP1M1, PI4KAP2, REEP2, SLC38A7, NECAB3, PNKP, PPP1R16A, ZNF580, TXNRD2, CLIP2, KIF7, FHIP2B, COQ8B, TMEM109, DHRSX, SLC66A1, FOXP4, ARFRP1, NAIF1,
DPF2, SHKBP1, ALDH3B1, YIPF2, MTG1, CACNB3, NAT14, MEIS3, TMEM256-PLSCR3, PCBP4, B3GALT6, TRUB2, SLC26A11, PPP1R12C, RILPL2, UBE2J2, SPRED3, FAM171A2, PLPPR2, GTF2F1, ATG4B, TMUB1, SCAF1, ZC3H18, FARP1,
WIZ, LMF2, TRIM65, IRF3, JRK, TMEM266, INO80E, NPDC1, FZD2, CPSF1, CACNG8, MAGED1, NARF, TPST2, SHFL, RNF26, KPTN, ENDOV, MADCAM1, NUP62, IFFO1, SGTA, SPATA33, CD99, TJAP1
